STARD3NL
Homo sapiens, miEAA, NPInter precursor

microRNAs (9):
hsa-mir-137, hsa-mir-24-1, hsa-mir-194-2, hsa-mir-448, hsa-mir-206, hsa-mir-320a, hsa-mir-98, hsa-mir-32, hsa-mir-196a-2
